autosomal recessive intellectual developmental disorder 80 with variant lissencephaly
Homo sapiens, Rat Genome Database disease ontology annotations

An autosomal recessive intellectual developmental disorder that is characterized by  global developmental delay with mildly to moderately impaired intellectual development and behavioral abnormalities and that has material basis in homozygous or compound heterozygous mutation in the CASP2 gene on chromosome 7q34.

Identifier: DOID:0061385
Synonyms: autosomal recessive intellectual developmental disorder 80; MRT80
Parent terms: is a autosomal recessive intellectual developmental disorder
Evidence codes: IAGP association of genotype and phenotype

Genes annotated directly (1):
- CASP2 (caspase 2): IAGP from OMIM; IAGP from ClinVar PMID:25741868
